Organism: Saccharomyces cerevisiae S288C
Source: Gene Ontology annotations
Aspect: biological process
Evidence codes: IDA direct assay; IMP mutant phenotype

Genes annotated directly (1):
- SRS2 (DNA helicase SRS2): involved in, IDA PMID:19595720

Complexes and other annotated entities (1):
- Chromatin assembly factor 1 complex: involved in, IMP PMID:41297802

Further genes annotated to more specific terms (1):
MPH1

GO term: negative regulation of double-strand break repair via homologous recombination
Any process that stops, prevents, or reduces the frequency, rate or extent of double-strand break repair via homologous recombination.
Identifier: GO:2000042
Synonyms: negative regulation of HDR; negative regulation of homologous recombinational repair; negative regulation of homology-directed repair; negative regulation of HRR; negative regulation of Rad51-dependent recombinational repair; negative regulation of Rhp51-dependent recombinational repair
Parent terms: is a regulation of double-strand break repair via homologous recombination; is a negative regulation of DNA recombination; is a negative regulation of double-strand break repair
Regulates: negatively regulates double-strand break repair via homologous recombination
Child terms with annotated genes: negative regulation of double-strand break repair via break-induced replication (1)
